# trim2

Organism: Homo sapiens
Source: Harmonizome dataset GeneRIF Biological Term Annotations
Set type: biological term
Association: gene-biological term associations from literature-supported statements describing functions of genes
Measurement: association by literature curation

tripartite motif containing 2. The protein encoded by this gene is a member of the tripartite motif (TRIM) family. The TRIM motif includes three zinc-binding domains, a RING, a B-box type 1 and a B-box type 2, and a coiled-coil region. The protein localizes to cytoplasmic filaments. It plays a neuroprotective role and functions as an E3-ubiquitin ligase in proteasome-mediated degradation of target proteins. Mutations in this gene can cause early-onset axonal neuropathy. Alternative splicing results in multiple transcript variants. [provided by RefSeq, Nov 2014] (NCBI Entrez Gene Database, 23321)

Genes (2):
- TRIM2 (tripartite motif containing 2)
- MIR181C (microRNA 181c)
